# ARHGAP31

Organism: Homo sapiens
Source: miEAA, miRTarBase mature

microRNAs (50):
- hsa-miR-1249-5p
- hsa-miR-1321
- hsa-miR-133a-5p
- hsa-miR-138-5p
- hsa-miR-149-3p
- hsa-miR-1908-5p
- hsa-miR-3150b-3p
- hsa-miR-3189-5p
- hsa-miR-33a-5p
- hsa-miR-33b-5p
- hsa-miR-3680-3p
- hsa-miR-3692-5p
- hsa-miR-4510
- hsa-miR-4706
- hsa-miR-4728-5p
- hsa-miR-4730
- hsa-miR-4735-5p
- hsa-miR-4739
- hsa-miR-4749-5p
- hsa-miR-4756-5p
- hsa-miR-4758-3p
- hsa-miR-4784
- hsa-miR-544a
- hsa-miR-548q
- hsa-miR-5699-5p
- hsa-miR-576-5p
- hsa-miR-6071
- hsa-miR-6127
- hsa-miR-6129
- hsa-miR-6130
- hsa-miR-6131
- hsa-miR-6133
- hsa-miR-663a
- hsa-miR-6731-5p
- hsa-miR-6738-3p
- hsa-miR-6760-5p
- hsa-miR-6770-3p
- hsa-miR-6777-5p
- hsa-miR-6785-5p
- hsa-miR-6787-5p
- hsa-miR-6797-5p
- hsa-miR-6825-5p
- hsa-miR-6828-3p
- hsa-miR-6873-5p
- hsa-miR-6883-5p
- hsa-miR-6889-5p
- hsa-miR-7106-5p
- hsa-miR-765
- hsa-miR-8085
- hsa-miR-93-3p
